CCK
Homo sapiens, Harmonizome dataset Guide to Pharmacology Protein Ligands of Receptors

cholecystokinin. Cholecystokinin is a brain/gut peptide. In the gut, it induces the release of pancreatic enzymes and the contraction of the gallbladder. In the brain, its physiologic role is unclear. The cholecystokinin pro-hormone is processed by endo- and exo-proteolytic cleavages. Two transcript variants encoding the same protein have been found for this gene. [provided by RefSeq, Mar 2010] (NCBI Entrez Gene Database, 885)

Link: http://www.guidetopharmacology.org/GRAC/LigandDisplayForward?ligandId=885
Set type: ligand (protein)
Association: receptor-ligand (protein) associations by expert curation
Measurement: association by literature curation

Genes (2):
- CCKAR (cholecystokinin A receptor)
- CCKBR (cholecystokinin B receptor)
